Set: Congenital arteriovenous malformation
Species: Homo sapiens
Database: Enrichr library DisGeNET
Set type: genes associated with a disease
Resource: https://www.disgenet.org

Genes (65):
- ACVRL1 (activin A receptor like type 1)
- AKT1 (AKT serine/threonine kinase 1)
- ANGPT2 (angiopoietin 2)
- ANGPTL4 (angiopoietin like 4)
- APOE (apolipoprotein E)
- BDNF (brain derived neurotrophic factor)
- CBS (cystathionine beta-synthase)
- CDKN2B-AS1 (CDKN2B and CDKN2A antisense cis and trans regulatory RNA 1)
- CLN3 (CLN3 lysosomal/endosomal transmembrane protein, battenin)
- CRISP2 (cysteine rich secretory protein 2)
- EDN1 (endothelin 1)
- EDNRA (endothelin receptor type A)
- ENG (endoglin)
- EPHB4 (EPH receptor B4)
- ETS1 (ETS proto-oncogene 1, transcription factor)
- F2 (coagulation factor II, thrombin)
- FGF2 (fibroblast growth factor 2)
- FN1 (fibronectin 1)
- FOXC2 (forkhead box C2)
- GCG (glucagon)
- GFAP (glial fibrillary acidic protein)
- GJA5 (gap junction protein alpha 5)
- GNAQ (G protein subunit alpha q)
- ICAM1 (intercellular adhesion molecule 1)
- IFNG (interferon gamma)
- IL1B (interleukin 1 beta)
- IL6 (interleukin 6)
- INHBE (inhibin subunit beta E)
- MAP2K1 (mitogen-activated protein kinase kinase 1)
- MDM2 (MDM2 proto-oncogene)
- MGP (matrix Gla protein)
- MIR137 (microRNA 137)
- MIR18A (microRNA 18a)
- MIR195 (microRNA 195)
- MMP3 (matrix metallopeptidase 3)
- MYB (MYB proto-oncogene, transcription factor)
- NOTCH1 (notch receptor 1)
- NOTCH3 (notch receptor 3)
- NR2F2 (nuclear receptor subfamily 2 group F member 2)
- PDGFD (platelet derived growth factor D)
- PECAM1 (platelet and endothelial cell adhesion molecule 1)
- PIK3CA (phosphatidylinositol-4,5-bisphosphate 3-kinase catalytic subunit alpha)
- PIK3R4 (phosphoinositide-3-kinase regulatory subunit 4)
- PRSS55 (serine protease 55)
- PTEN (phosphatase and tensin homolog)
- RASA1 (RAS p21 protein activator 1)
- RBBP8 (RB binding protein 8, endonuclease)
- S100A1 (S100 calcium binding protein A1)
- S100B (S100 calcium binding protein B)
- SLPI (secretory leukocyte peptidase inhibitor)
- SMAD4 (SMAD family member 4)
- SMN1 (survival of motor neuron 1, telomeric)
- SMN2 (survival of motor neuron 2, centromeric)
- SOX17 (SRY-box transcription factor 17)
- SPZ1 (spermatogenic leucine zipper 1)
- STAT3 (signal transducer and activator of transcription 3)
- TEK (TEK receptor tyrosine kinase)
- TGFBR1 (transforming growth factor beta receptor 1)
- THBS1 (thrombospondin 1)
- TLR4 (toll like receptor 4)
- TMEM100 (transmembrane protein 100)
- TNF (tumor necrosis factor)
- VEGFA (vascular endothelial growth factor A)
- VHL (von Hippel-Lindau tumor suppressor)
- VPS51 (VPS51 subunit of GARP complex)
